NFAT5 (nuclear factor of activated T cells 5)
Homo sapiens, ChEA3, Enrichr query co-occurrence library

Content: the 300 genes that most often appear with the factor in gene lists submitted for enrichment analysis

Co-occurring genes (298):
NCOA3, EGR1, KMT2C, DST, LPP, SMG1, CHD9, AHNAK, AFF4, TNRC6B, KLF6, ZBTB20, BHLHE40, PXDN, LCOR, KMT2A, MBNL1, IL6ST, NFIB, TAOK1, PDPK1, UTRN, PIK3R1, BMPR2, CHD6,
WNK1, ATRX, ANKRD12, RORA, TXNIP, ZFHX3, NR3C1, ASH1L, NIPBL, MACF1, ZFP36L1, HOOK3, TET2, REV3L, ARID5B, FOSL2, JMJD1C, PRRC2C, FOS, MYCBP2, KMT2E, MED13, CPEB4, FOXP1, PHC3,
ABCA1, HHAT, HIF1A, THBS1, UBN2, TCF7L2, JUN, AKAP13, RICTOR, PHIP, NFIA, TRAF3, AFF1, TEAD1, VEGFA, DDR2, COLEC11, ATXN1, ZNF292, PRNP, CHD2, VPS13C, BPTF, BBX, CTDSP2,
IGF1R, MED13L, FNDC3B, SPAG9, SRCAP, MALAT1, NKTR, MAP1B, ARHGEF12, NF1, CREBRF, CREBBP, KLHL24, CDK6, SLC38A2, STAT3, JUNB, DUSP12, CELF2, HIPK2, EP300, BTG2, FOXO3, BIRC6, OGT,
DPYSL2, SGK1, CCND2, XRN1, CRIM1, NUFIP2, CD44, HELZ, MGAM, KLF4, DDX17, KDM6B, POLR1G, BRWD1, ETS1, INO80D, PNISR, ARID1A, LNPEP, FLNB, KAT6A, SYNE2, HIVEP2, SPTBN1, HIPK3,
PRKCSH, ZFP36, MBNL2, MEF2A, CDKN1A, NFKBIZ, TNRC6A, CEP350, SRRM2, CFLAR, NRIP1, AAK1, VIM, ARRDC3, NOTCH2, TGFBR2, ATF3, BAZ2B, FNDC3A, FN1, ROCK2, CDC42BPA, HNRNPU, TNFAIP3, SKIL,
HOOK2, ATP2B1, WSB1, WDFY3, DDIT4, ZMIZ1, ZEB2, REL, RREB1, TRPS1, SON, EFNA2, AURKB, ARID4B, MYH9, HOOK1, EEA1, BCL6, PTEN, STAT1, KIF1B, CLOCK, NLRP6, MYO9A, SYNE1,
CREB1, ERBIN, ADD3, LIFR, BCLAF1, TNPO1, DUSP6, APC, DLEC1, NDRG1, TBL1XR1, AKAP9, RAPH1, NFKBIA, MAP3K1, MEF2C, SPEN, ZNF148, SOCS3, USP34, ZEB1, NR4A2, RUNX1, SLC5A3, MCL1,
RERE, NR1D2, KLF9, ETS2, NAV1, RAPGEF2, TIMP3, DICER1, LYST, NFIC, UGCG, ANKRD17, NAV2, FOSB, NEAT1, TNS1, LAMC1, FOXO1, ABHD2, AKT3, CUX1, IRF1, SOX4, ITPR2, HIVEP1,
CHD7, ZFP36L2, BTG1, LRIG1, POU2F1, ITGAV, ITPR1, OSBPL8, TGFBR3, CCDC88A, PLEC, KLF10, PICALM, SOX9, TFRC, TANC2, ASAP1, NCOA2, ANK3, ITM2C, RBMS1, FRYL, PSD3, PBX1, CCND1,
PPP1R12A, ZFC3H1, MAST4, PCMTD1, VPS13B, NCOR2, CCN1, NBEAL1, ANKRD11, C1D, MDM4, IQGAP1, TSC22D1, ARHGAP5, AKAP12, JARID2, FCHO2, IER3, RBM39, SMAD3, LUC7L3, PTGS2, DDX3X, PHACTR2, AGO2,
CBL, PTP4A3, ATF7IP, SMARCA2, ID3, MYC, ABLIM1, SH3PXD2A, GLS2, MDM2, GSK3B, DMXL1, ATM, EGFR, ATP2A2, TRIO, BACH2, HUWE1, ITGB8, VCAN, EPAS1, ERRFI1, SDC4
